# aldose reductase (NADPH) activity

Organism: Xenopus tropicalis
Source: Gene Ontology annotations
Aspect: molecular function
Evidence codes: IBA biological aspect of ancestor

Catalysis of the reaction: an alditol + NADP+ = an aldose + NADPH + H+.

Genes annotated directly: enables, IBA (14):
- LOC100494522 (aldo-keto reductase family 1 member C1 homolog)
- akr1c1 (aldo-keto reductase family 1, member C1)
- LOC100490956
- akr1b1 (aldo-keto reductase family 1, member B1 (aldose reductase))
- LOC116406435 (aldo-keto reductase family 1 member C15-like)
- LOC101733893 (prostaglandin-E(2) 9-reductase-like)
- akr1a1 (aldo-keto reductase family 1, member A1 (aldehyde reductase))
- akr1d1 (aldo-keto reductase family 1, member D1)
- akr1c4 (aldo-keto reductase family 1, member C4)
- akr1c2 (aldo-keto reductase family 1, member C2)
- LOC734139 (novel aldo-keto reductase family 1 c (akr1c) protein)
- akr1c3 (aldo-keto reductase family 1, member C3)
- XB5895996 (provisional ortholog of carbonyl reductase 1)
- LOC116409681 (aldo-keto reductase family 1 member C15-like)

Identifier: GO:0004032
Synonyms: alditol:NADP+ 1-oxidoreductase activity
Parent terms: is a alcohol dehydrogenase (NADP+) activity
